GOBP_NEGATIVE_REGULATION_OF_NEUROTRANSMITTER_TRANSPORT
Homo sapiens, MSigDB 2026.2.Hs, GO biological process

negative regulation of neurotransmitter transport

Exact source: GO:0051589

Members (10):
GGCX, GNAO1, GPM6B, NOS1, PNKD, PRKN, SLC30A1, SNCA, SYT1, SYT11
